Gene set: systemic mycosis
Species: Homo sapiens
Database: Harmonizome dataset DISEASES Text-mining Gene-Disease Association Evidence Scores
Description: A fungal infectious disease that results_in infection of internal organs and tissues located_in human body, has_material_basis_in Fungi, which enter the body via the respiratory tract, through the gut, paranasal sinuses or skin and spread through the bloodstream to multiple organs. (Human Disease Ontology, DOID_0050136)
Set type: disease
Association: gene-disease associations from automated text-mining of biomedical literature
Measurement: association by text-mining

Genes (708):
FLNC, CD4, AIRE, DHPS, SKAP2, IFNG, CARD9, AGAP3, CD79A, TNF, TLR2, HHAT, ALLC, MRC1, CLEC7A, CA3, ERC2, TLR4, CNOT8, DENND2B, ALB, CSF2, SEPTIN7, DHFR, IL4,
IL10, CYP51A1, CLEC6A, PLB1, ALPG, ALPP, ALPL, STAT1, CALM3, CALM2, TRIM37, CALM1, IL2, SFTPD, HSP90AA1, CD86, CARTPT, LTF, FBXO3, IL1B, CYP2C19, IL17A, CD80, SFTPA2, STK16,
NUDT10, MYD88, CD40LG, CGB7, CGB5, PES1, CAT, TM2D2, GDE1, CCL3, TLR6, POMC, FN1, CGB3, CGB8, SYPL1, ZNF2, MPO, ISYNA1, B2M, METAP2, TNFRSF1B, ACP3, CRP, DECR1,
HLA-C, ITGAM, TLR9, CFTR, PMP2, CCL2, MBL2, TLR1, RPL10AP3, STAT3, REL, LYZ, CXCL8, LAMB4, ERAS, SFTPA1, CD209, GYPA, CXCL10, ATP12A, ATP4A, CD52, PLA2G2C, CCR5, DEFB4A,
CABIN1, POLR3B, CCL17, IL1A, CD40, ATF7, MUC7, B4GALNT2, HSPD1, NUP85, GOT1, LAMP2, IL12RB1, IL23A, NELFCD, ARG1, SMUG1, SLA2, NPTN, S100A8, GOT2, STATH, GAPDH, CD99, MUC1,
PGK1, SOD2, KCNB1, ODC1, ACTG1, ENO1, NKX6-2, CD19, MDH1, IL6, CXCL2, SYK, S100A9, MGAT4C, CCL20, IPPK, ICAM1, LRBA, HSPA4, TF, CD83, TBC1D23, IFNGR1, MSMO1, CD69,
CLEC4E, CSN1S1, NOS2, COL21A1, FOXP3, FXYD5, MDH2, TSPO, HTN3, CST1, CBS, CD68, POTEF, IL22, TGFB1, RETNLB, CCR2, HSFX2, HSFX1, F8, IPMK, BBS9, CCL4, CD276, RPL10A,
IGHV3-30, DOCK8, GNPDA1, TNFRSF18, EPX, UQCC1, TPI1, NADK, PPIG, TLR3, IDO1, DCLRE1C, TNFRSF1A, DEFA5, SH2D1A, CNGA1, IL4R, PRF1, PSTPIP1, RELB, IL17F, IARS1, CHIT1, EXOSC8, ADA,
IL18, ALOX5, FTL, FTH1, PKIB, VAV1, CDCA3, IL17RA, EEA1, ACSS2, PTH, G6PD, LGALS3, ERVW-1, INS, CACNA1B, CLEC4D, NAGK, TNFSF18, ELANE, IGLV9-49, CRHR1, SRPX2, LACTB, CCL22,
SAP18, GIPC1, PFKL, CXCL9, YAP1, SQLE, GPR75, CA6, LDHD, TANC2, LTA, BTNL2, SEPTIN5, CCR8, WDR76, POLR3G, MICA, AJAP1, RFK, ORM1, PPAN, DYNLT1, LAMP1, IL1RN, CDH1,
CCL13, HCCAT5, ARAF, SLC1A5, GPHA2, OXSM, CYP2C9, CD207, IVD, LAP3, REG3G, NLRP3, CCR7, CD34, IL5, SERPINA4, EDAR, TLR5, CSF3, CARD11, CYP3A4, SLC46A1, BCAT2, NLRP10, ZC3HC1,
NT5C, RPTOR, RPL10, LCK, CYBB, PIK3R4, PKLR, FBXL20, MUC12, CR1, DCPS, AVPR2, CDC14A, ITGAE, RAET1E, KAT2A, ATP11A, RSAD2, CDIPT, IGLV6-57, HLA-DRB1, THEM5, RCE1, CCL5, ZFP64,
CTSD, CCRL2, PLA2G4C, INPP5B, RASA1, FBP1, THY1, TREH, RAG2, CXCL1, FGGY, ALG1, CCR6, IL11, INVS, NUDC, IL2RA, PIK3C3, KCNRG, HLA-A, DUSP12, ALOX15, DUSP8, SERPINB6, PRTN3,
NLRP5, STYK1, NDUFS3, PKM, TCHH, FCGR3B, MAST4, DERA, SUMF2, VPS4A, DIS3, NBPF10, EXTL3, ERN1, RALA, LY75, PSMB1, FASLG, DPM1, NUTF2, OR6B2, MIR211, PNP, GNPDA2, ADSL,
TSR1, CXCR2, TYROBP, PPP6R2, LIN7A, PARVA, PEX19, ART3, ART1, MX1, IL1R1, GLS, EZR, KLHL27, NANS, PER1, LAMB1, NCF2, PLA2G5, CPE, RPL3, LPO, TUBE1, ENTPD5, CA7,
HSD11B2, CXXC5, PKD2L1, TECR, EMC3, RPS19, BCAT1, GSTZ1, GNLY, MOGS, FCMR, DYNLRB1, ARF6, H1-2, LTB4R, NLRP7, TBX21, FLAD1, ANXA7, TNFAIP2, CYTIP, NBPF8, ANGPTL6, GLO1, TIA1,
CDK13, OAF, ARHGDIA, RELA, CFP, DEFA1, DEFA1B, CTLA4, THOP1, GPR176, SKI, NAA50, KLB, MLLT10, DEFB103A, PKP1, YBX3, TMOD4, IL10RB, SELL, NAT8, IL27, KLK11, SERPINB8, PDC,
TNFSF4, VEGFA, GLS2, GCNT4, NT5E, BANF1, EEF1A1P6, SH3BP5, FGL2, PHGDH, MAD2L2, DEFB103B, ENO3, RORC, PER2, GCNT1, MEGF6, EIF2AK4, CD3E, PGM3, PRDX5, IMPA1, UQCRFS1, DNASE1, TSNAX,
EEF1A1, CHST3, CDC37, F11R, CFAP74, PLA2G2D, RRAS, GCNT2, SALL1, CD3G, PHKB, EXO1, RNASEH2A, SERPINB3, IRAK2, CTSE, IL12B, CCL27, BID, RGMB, HOXA1, HES2, HGS, C5, F12,
GUSB, TACC3, KIR3DL1, ITGAL, PPT1, TMEM11, MS4A2, HLA-DQB1, H2BC26, H2BC18, H2BC1, H2BC9, H2BC5, MTR, TIPARP, H2BC7, H2BC4, RNASE3, HMGA2, FBXO17, PIAS1, CANX, ENPEP, BMP2K, DSG1,
BEND3, BCKDHA, FLNA, TRIM24, PBX2, APCS, ITSN1, KAT5, TAMALIN, MMD, CYSLTR2, AKR1D1, UGDH, LAD1, FOXG1, OR10R2, SLC6A1, AMT, TES, FUCA1, IL23R, ACTB, ENTPD2, CXCR6, NAT2,
GFI1, KAT8, CDC42, GPR148, KRT17, MCOLN1, CPB2, SH2D3C, KLF10, MPI, CA1, GML, SNRNP40, GCDH, IDH2, ICOS, PTPN12, CCL24, MLLT1, FCN1, MECOM, SPATA21, OR10K2, RAPGEF1, PTPRD,
TP63, F2RL1, SATB2, TAF8, SMARCB1, CLEC4C, IL2RG, HSH2D, DSC2, KCNK2, CPM, SIX2, LCT, APOLD1, DCLK3, MITF, OAZ1, BCL10, FCGR2A, HAX1, JUP, SPR, TSG101, DDX19B, PRB3,
RNASE2, CHIA, CPA6, NPRL3, ADAM17, ACOT13, GPX2, ALOX5AP, PCLAF, LSM1, SLCO1B3, MALT1, DEFB104B, SMARCA2, SPAG1, GZMA, MID2, DCT, ARPP21, S100A10, LRRC38, LONP1, ADAM10, KRT16, SIK1,
MED12, PTPRC, CFI, MERTK, CA4, LST1, CD63, SEBOX, GANC, ASPRV1, HRH2, SI, TCN1, IRF6, ATRX, CD22, DSPP, APH1A, LCAT, XRCC5, FPR1, MIF, SIGIRR, ANO7L1, ABO,
HPD, CNOT2, PTPN11, NOCT, RASD1, TGM2, TG, HLA-DQB3, DEFB1, LITAF, HPN, SERPINA2, GH2, MYH9, CLEC3A, LGALS4, PAX3, NHERF1, CR2, CLEC2B, SRGN, APOD, DES, GSR, PLAU,
EIF2S1, CCR3, CTTN, FOXN1, PSAT1, PRRC2A, HDAC11, SPI1, LEP, SLC7A11, CD24, PDCL, LIG4, CLEC10A, CAND2, GLUL, CUTA, WNT10A, CP, SLC11A2, CARS1, HPGDS, FCGR3A, TKT, IGHV4-39,
NAAA, PLD1, NFKB1, LOX, LCN2, HIF3A, HBD, PIR, F3, TUB, ITGB2, HK1, CDR2, HBA1, TUBA1A, CTSA, DDC, HPX, MGP, TGFB2, PDCD1, TLR7, ST8SIA2, SLCO1B1, CD1C,
HAND1, NLRC4, MTDH, SRCIN1, CCL19, PRSS21, CENPV, HBA2
